Gene list: MP_ENLARGED_ENDOMETRIAL_GLANDS
Species: Mus musculus
Database: MSigDB 2026.2.Mm, Mammalian Phenotype Ontology
Description: increase in the average size of the simple or branched tubular glands located in the mucous membrane of the uterus
Exact source: MP:0009251

Members (5):
- Fshr (follicle stimulating hormone receptor)
- Pgr (progesterone receptor)
- Esr1 (estrogen receptor 1 (alpha))
- Cav1 (caveolin 1, caveolae protein)
- Cdh5 (cadherin 5)
